# GOBP_MAINTENANCE_OF_LOCATION

Organism: Mus musculus
Source: MSigDB 2026.2.Mm, GO biological process

maintenance of location

Members (83):
- Tmed2 (transmembrane p24 trafficking protein 2)
- Grik5 (glutamate receptor, ionotropic, kainate 5 (gamma 2))
- Akap9 (A kinase anchor protein 9)
- Topors (topoisomerase I binding, arginine/serine-rich)
- Rer1 (retention in endoplasmic reticulum sorting receptor 1)
- Cog7 (component of oligomeric golgi complex 7)
- Gja1 (gap junction protein, alpha 1)
- Akt1 (Akt serine/threonine kinase 1)
- Pink1 (PTEN induced putative kinase 1)
- Os9 (amplified in osteosarcoma)
- Pgr (progesterone receptor)
- Fam76b (family with sequence similarity 76, member B)
- Cd4 (CD4 antigen)
- Cdk5 (cyclin dependent kinase 5)
- Lgals9 (lectin, galactose binding, soluble 9)
- Golph3 (golgi phosphoprotein 3)
- Ccdc88a (coiled coil domain containing 88A)
- Taf3 (TATA-box binding protein associated factor 3)
- Csprs (component of Sp100-rs)
- Taf8 (TATA-box binding protein associated factor 8)
- Morc3 (microrchidia 3)
- Bard1 (BRCA1 associated RING domain 1)
- Sorl1 (sortilin-related receptor, LDLR class A repeats-containing)
- Supt7l (SPT7-like, STAGA complex gamma subunit)
- Atp2a1 (ATPase, Ca++ transporting, cardiac muscle, fast twitch 1)
- Dbn1 (drebrin 1)
- Bbs4 (Bardet-Biedl syndrome 4)
- Hdac3 (histone deacetylase 3)
- Adcy6 (adenylate cyclase 6)
- Sirt1 (sirtuin 1)
- Tnrc6a (trinucleotide repeat containing 6a)
- Aspm (abnormal spindle microtubule assembly)
- Frey1 (Frey regulator of sperm-oocyte fusion 1)
- Skp1 (S-phase kinase-associated protein 1)
- Hk2 (hexokinase 2)
- Erlec1 (endoplasmic reticulum lectin 1)
- Arhgap21 (Rho GTPase activating protein 21)
- Rit2 (Ras-like without CAAX 2)
- Uvrag (UV radiation resistance associated gene)
- Hk1 (hexokinase 1)
- Ciz1 (CDKN1A interacting zinc finger protein 1)
- Igsf11 (immunoglobulin superfamily, member 11)
- Sun2 (Sad1 and UNC84 domain containing 2)
- Apoe (apolipoprotein E)
- Rangap1 (RAN GTPase activating protein 1)
- Fkrp (fukutin related protein)
- Hspa5 (heat shock protein family A (Hsp70) member 5)
- Sufu (SUFU negative regulator of hedgehog signaling)
- Chrd (chordin)
- Gpsm2 (G-protein signalling modulator 2 (AGS3-like, C. elegans))
- Sp100 (nuclear antigen Sp100)
- Txn1 (thioredoxin 1)
- Grk2 (G protein-coupled receptor kinase 2)
- Pkp2 (plakophilin 2)
- Polr2m (polymerase (RNA) II (DNA directed) polypeptide M)
- Sun1 (Sad1 and UNC84 domain containing 1)
- Insig1 (insulin induced gene 1)
- Tmem232 (transmembrane protein 232)
- Kdelr2 (KDEL (Lys-Asp-Glu-Leu) endoplasmic reticulum protein retention receptor 2)
- Spout1 (SPOUT domain containing methyltransferase 1)
- Pex5l (peroxisomal biogenesis factor 5-like)
- Mdfi (MyoD family inhibitor)
- Insig2 (insulin induced gene 2)
- Pml (promyelocytic leukemia)
- Kdelr1 (KDEL (Lys-Asp-Glu-Leu) endoplasmic reticulum protein retention receptor 1)
- Ank3 (ankyrin 3, epithelial)
- Park7 (Parkinson disease (autosomal recessive, early onset) 7)
- Arl2 (ADP-ribosylation factor-like 2)
- Pck1 (phosphoenolpyruvate carboxykinase 1, cytosolic)
- Tacc3 (transforming, acidic coiled-coil containing protein 3)
- Tspo (translocator protein)
- Kdelr3 (KDEL (Lys-Asp-Glu-Leu) endoplasmic reticulum protein retention receptor 3)
- Epg5 (ectopic P-granules 5 autophagy tethering factor)
- Nr5a1 (nuclear receptor subfamily 5, group A, member 1)
- Tbccd1 (TBCC domain containing 1)
- Mfsd8 (major facilitator superfamily domain containing 8)
- Srgn (serglycin)
- Hnrnpu (heterogeneous nuclear ribonucleoprotein U)
- Mprip (myosin phosphatase Rho interacting protein)
- Arl2bp (ADP-ribosylation factor-like 2 binding protein)
- Syne1 (spectrin repeat containing, nuclear envelope 1)
- Cav1 (caveolin 1, caveolae protein)
- Pafah1b1 (platelet-activating factor acetylhydrolase, isoform 1b, subunit 1)

Exact source: GO:0051235
